Compound: Tropacocaine (hydrochloride)
Species: Homo sapiens
Database: Probes & Drugs

Targets (6):
- HTR3C (5-hydroxytryptamine receptor 3C): biochemical pActivity 7.2
- HTR3B (5-hydroxytryptamine receptor 3B): biochemical pActivity 6.42
- SLC6A3 (solute carrier family 6 member 3): biochemical pActivity 5.29
- HTR3D (5-hydroxytryptamine receptor 3D): biochemical pActivity 7.2
- HTR3E (5-hydroxytryptamine receptor 3E): biochemical pActivity 7.2
- HTR3A (5-hydroxytryptamine receptor 3A): biochemical pActivity 6.42
